# synaptonemal complex assembly

Organism: Homo sapiens
Source: Gene Ontology annotations
Aspect: biological process
Evidence codes: IBA biological aspect of ancestor; IC inferred by curator; IEA electronic annotation; ISS sequence or structural similarity; NAS non-traceable author statement; TAS traceable author statement

The cell cycle process in which the synaptonemal complex is formed. This is a structure that holds paired chromosomes together during prophase I of meiosis and that promotes genetic recombination.

Genes annotated directly (15):
- BAG6 (BAG cochaperone 6): involved in, ISS; IEA
- C14orf39 (chromosome 14 open reading frame 39): involved in, IEA
- C1orf146 (chromosome 1 open reading frame 146): involved in, IEA; ISS; IBA
- HORMAD1 (HORMA domain containing 1): involved in, ISS; IBA; IEA
- MEIOC (meiosis specific with coiled-coil domain): involved in, IEA
- P3H4 (prolyl 3-hydroxylase family member 4 (inactive)): involved in, TAS PMID:8862517
- SHOC1 (shortage in chiasmata 1): involved in, ISS
- STAG3 (STAG3 cohesin complex component): involved in, TAS PMID:10698974
- SYCE1 (synaptonemal complex central element protein 1): involved in, IC PMID:15944401; IEA
- SYCE1L (synaptonemal complex central element protein 1 like): involved in, IEA
- SYCE2 (synaptonemal complex central element protein 2): involved in, NAS PMID:15944401; IEA
- SYCE3 (synaptonemal complex central element protein 3): involved in, IEA; ISS; IBA
- SYCP1 (synaptonemal complex protein 1): involved in, IEA; ISS; ISS PMID:15944401
- SYCP2 (synaptonemal complex protein 2): involved in, NAS PMID:10341103
- TRIP13 (thyroid hormone receptor interactor 13): involved in, ISS; IEA

Genes annotated directly: involved in, IBA (4):
TEX12, TEX11, TEX15, HORMAD2

Identifier: GO:0007130
Synonyms: synaptonemal complex formation
Parent terms: is a cellular component assembly; is a chromosome organization involved in meiotic cell cycle; is a synaptonemal complex organization; part of homologous chromosome pairing at meiosis
Child terms with annotated genes: lateral element assembly (1)
